Transcription factor: TFAP2C (transcription factor AP-2 gamma) (part 2 of 11)
Species: Homo sapiens
Database: UniBind robust binding sites
Method: ChIP-seq peaks with a well-placed motif match, within 1000 bases of a transcription start site; from most of the collection's experiments

Genes with a site, most supported first, continued:
THRAP3, MNMIP1, LSM10, CTPS1, SLFNL1, FOXJ3, RIMKLA, HYI, HYI-AS1, LINC01144, KLHL27, EFCAB14, FOXD2, RAB3B, CC2D1B, AL513218.2, DHCR24, AC096536.2, OMA1, AL035411.3, LOC101926907, ALG6, SLC35D1, SERBP1, LHX8,
AK5, MCOLN3, CCN1, TMED5, CCDC18, GCLM, ABCD3, AC118469.2, CNN3, ENSG00000235501, AC104453.1, SLC35A3, AC118553.1, ENSG00000283761, GPSM2, AL356488.2, SCARNA2, KCNA2, WNT2B, DENND2C, LIX1L, ACP6, OTUD7B, ZNF687, ZNF687-AS1,
PI4KB, AL391069.3, S100A4, ENSG00000289935, TDRD10, SHE, TRIM46, MIR9-1HG, PRCC, TAGLN2, KCNJ10, NDUFS2, POU2F1, GPR161, DNM3, ZBTB37, GAS5, AXDND1, GLUL, LINC01686, DHX9, ENSG00000287808, SMG7-AS1, LOC105371689, LRRN2,
LAMB3, LINC00467, ENSG00000287033, NEK2, NEK2-DT, ATF3, BATF3, COQ8A, WNT9A, ACTA1, C1orf198, ENSG00000223393, MAP10, ENSG00000289305, ARID4B, GGPS1, TBCE, LOC124904559, EDARADD, DESI2, HNRNPU, BX323046.1, ENSG00000288922, IL15RA, ECHDC3,
CCDC3, OPTN, ENSG00000289266, PRPF18, PTER, HACD1, ENKUR, THNSL1, MPP7, ENSG00000282996, BAMBI, ZNF438, CREM, AL392046.1, JMJD1C, KIFBP, COL13A1, AIFM2, UNC5B-AS1, PSAP, USP54, AC073389.1, PTEN, LIPA, PCGF5,
HECTD2, PPP1R3C, CPEB3, MARCHF5, KIF11, CC2D2B, TLL2, ARHGAP19, ARHGAP19-SLIT1, SCD, ENSG00000231188, LZTS2, FGF8, KCNIP2, HPS6, NFKB2, CUEDC2, C10orf95-AS1, C10orf95, TRIM8, ENSG00000272933, CNNM2, LOC107984265, ENO4, NANOS1,
LINC03036, AL731577.2, ENSG00000289280, STK32C, ZNF511, ZNF511-PRAP1, SIRT3, PSMD13, PKP3, PTDSS2, BRSK2, CD81, PHLDA2, RHOG, STIM1, STIM1-AS1, AC090587.2, MIR4687, FHIP1B, CNGA4, SMPD1, SBF2, ZBED5, ZBED5-AS1, ENSG00000254670,
BMAL1, ENSG00000290083, CYP2R1, NCR3LG1, AC124798.2, OTOG, LDHA, UEVLD, PRMT3, DEPDC7, CAPRIN1, LOC101929918, C11orf96, PRDM11, CHST1, FREY1, AC068385.1, PACSIN3, MADD, CNOT12, ZDHHC5, AHNAK, BSCL2, TRPT1, VEGFB,
AP001453.1, BAD, GPR137, VPS51, CDC42EP2, FIBP, BRD9P1, RAD9A, PPP1CA, ACY3, PDE2A, PDE2A-AS1, ARHGEF17, RAB6A, AP002770.1, DLG2, ENSG00000245552, SESN3, YAP1, SLC35F2, RAB39A, IL10RA, H2AX, CBL, ESAM-AS1,
HYLS1, SNX19, NINJ2-AS1, WNT5B, ANO2, CHD4, MIR200CHG, MANSC1, GPRC5A, HTR7P1, AC023790.2, PLBD1, PLBD1-AS1, SPX, RASSF8, RASSF8-AS1, IPO8, AC012673.1, LINC00941, ATF1, POU6F1, KRT18, PRR13, ENSG00000257379, MYL6B,
STAT6, B4GALNT1, CTDSP2, MON2, MIRLET7I, LINC01465, MIRLET7IHG, AC048341.2, WIF1, RAB3IP, RAB3IP-DT, VEZT, FGD6, DRAM1, TCP11L2, RFX4, SART3, ISCU, SSH1, FAM222A, HECTD4, TESC, ENSG00000258285, VSIG10, SUDS3,
LOC124903031, CIT, BICDL1, KDM2B, DIABLO, RILPL1, AACS, ENSG00000255595, ENSG00000286386, ENSG00000279455, LINC02361, GOLGA3, ZNF268, ZMYM5, AL355001.2, ENSG00000289860, FGF9, SACS, ENSG00000232117, LINC00385, HSPH1, FRY, STARD13, AL627232.1, NBEA,
RFXAP, UFM1, LINC00571, ARL11, ENSG00000233672, RNASEH2B, INTS6, INTS6-AS1, ATP7B, MRPS31P5, KLF12, LMO7, SPRY2, TM9SF2, ENSG00000280734, CLYBL, ARHGEF7, DCUN1D2, SLC9D1, CDH24, EFS, TINF2, ENSG00000289979, NFATC4, PAX9,
FOXA1, TTC6, SEC23A, SEC23A-AS1, MIS18BP1, ENSG00000214900, L2HGDH, DMAC2L, CGRRF1, LRRC9, AL133299.1, SYNE2, ZBTB25, ZBTB1, MIR4708, MAP3K9, MAP3K9-DT, DCAF4, PAPLN, BBOF1, ENTPD5, NPC2, ISCA2, DLST, VASH1,
ENSG00000258569, IRF2BPL, ZC3H14, ITPK1, CYP46A1, HSP90AA1, LINC02323, RN7SL546P, CKB, CDCA4, BRF1, PACS2, MTA1, MTA1-DT, NIPA2, GOLGA8B, ZNF770, SPRED1, INO80, ITPKA, JMJD7-PLA2G4B, JMJD7, AC020659.2, ELL3, SERF2,
GOLM2, ENSG00000289277, SEMA6D, DUT, DUT-AS1, MYO5A, RAB27A, AC018926.2, ANXA2, LACTB, APH1B, USP3, AC013553.3, SMAD3, C15orf61, IQCH-AS1, RNU6-1, SKOR1-AS1, PIAS1, ITGA11, SPESP1, SPESP1-NOX5, PAQR5, AC090826.2, CSK,
ENSG00000261606, COX5A, MAN2C1, ENSG00000260274, SNUPN, UBE2Q2, FBXO22, ENSG00000290666, RASGRF1, ZFAND6, CFAP161, HAPLN3, MESP1, AP3S2, CRTC3, LOC105370969, AC106028.2, AC106028.4, ALDH1A3, ALDH1A3-AS1, TM2D3, ENSG00000289028, TARS3, ENSG00000260803, LUC7L,
AXIN1, NME4, UNKL, HAGH, FAHD1, RAB26, CCNF, FLYWCH2, CLDN6, ZNF213, ZNF213-AS1, ZNF200, NAA60, ENSG00000288935, MGRN1, ABAT, MIR193BHG, TMC5, AC130456.4, SCNN1G, KDM8, ENSG00000261832, SPNS1, ENSG00000261067, QPRT,
TBX6, CORO1A, ZNF768, ENSG00000278922, ENSG00000261487, VPS35, ORC6, LONP2, SIAH1, ZNF423, CNEP1R1, IRX3, MT3, PSME3IP1, RSPRY1, AC009090.3, CCDC102A, ADGRG3, AC092118.2, ZNF319, CDH5, NOL3, HSD11B2, AC009061.1, NRN1L,
DPEP2, TERF2, NFAT5, MIR1538, CMTR2, LOC102723786, AC009053.2, PDPR2P, FA2H, ZNRF1, NUDT7, COTL1, USP10, MVD, SNAI3-AS1, MC1R, LIAT1, LOC105371430, MYO1C, PITPNA, OVCA2, AC090617.10, CLUH, CAMKK1, SPNS2,
GLTPD2, INCA1, BACC1, EIF5A, CYB5D1, RANGRF, GAS7, ARHGAP44, ARHGAP44-AS1, AC005863.1, ADORA2B, RASD1, SACK1G, LINC03146, FLOT2, AC024267.6, MYO18A, ABHD15, BLMH, AC005562.1, RHBDL3, PIP4K2B, MIEN1, MSL1, CASC3,
IGFBP4, KRT19, TUBG1, RETREG3, NBR1, ENSG00000267002, LOC124904138, HDAC5, CCDC43, ENSG00000279879, WNT3, KPNB1, TBKBP1, SNF8, ENSG00000289021, Metazoa_SRP, PHOSPHO1, FLJ40194, AC091180.5, NXPH3, AC027801.1, MYCBPAP, AC021491.1, TOB1, TOB1-AS1,
MMD, PCTP, RNF43, PRR11, SKA2, INTS2, MRC2, LOC107985020, TEX2, DDX5, CEP95, ENSG00000291117, BPTF, ENSG00000227036, SLC39A11, COG1, SLC16A5, JPT1, LLGL2, MYO15B, SPHK1, AANAT, RHBDF2, ST6GALNAC2, MXRA7,
MGAT5B, SEC14L1, ENSG00000267737, ENSG00000267432, GAA, TMEM105, ACTG1, SLC25A10, ARHGDIA, NPB, AC129510.1, EMILIN2, ENSG00000289061, MYL12A, AP005329.3, ENSG00000262001, VAPA, CABLES1, TAF4B, KCTD1, SMAD2, SMAD4, ENSG00000289868, ATP8B1-AS1, CNDP2,
RNF126, AC004156.1, ENSG00000267530, LOC101928450, PLK5, AC027307.1, ZNF555, TLE6, CACTIN, NMRK2, PLIN5, ENSG00000290068, ENSG00000284490, ENSG00000267952, CERS4, ZNF833P, ZNF443, ENSG00000268870, ZSWIM4, MIR181D, MIR181C, ENSG00000268564, CHERP, AC008764.6, MVB12A,
AC010319.3, PDE4C, FKBP8, ZNF507, GARRE1, GRAMD1A, ENSG00000269303, FXYD5, TYMSP2, KMT2B, PROSER3, SDHAF1, ZNF565, ZNF790-AS1, AC104534.1, FBXO17, AC011455.6, FBXO27, ENSG00000269172, MIR4530, MAP3K10, PRX, CYP2S1, RABAC1, SMG9,
MARK4, GPR4, QPCTL, SNRPD2, ENSG00000279407, NANOS2, KDELR1, CA11, FUT1, GYS1, RUVBL2, TRPM4, AC011450.1, FCGRT, ENSG00000289950, ZNF320, ZNF888, ENSG00000269646, ZNF816, ZNF816-ZNF321P, ZNF160, CNOT3, GARIN5B, UBE2S, FIZ1,
ZNF524, ZNF583, ZNF805, ZNF606, ZNF606-AS1, ZNF329, ADI1, LOC124907725, ODC1, ENSG00000257135, TRIB2, AC009486.2, MATN3, RHOB, ENSG00000290108, ADCY3, DPYSL5, NRBP1, SUPT7L, SLC4A1AP, MRPL33, CYP1B1-AS1, LINC01126, PPM1B, ENSG00000273106,
ENSG00000285542, AC009236.2, ENSG00000234690, RTN4, ENSG00000227799, VRK2, AC068193.1, ENSG00000233723, REL, REL-DT, CCT4, EHBP1, UGP2, AC012368.1, SLC1A4, ENSG00000273763, PROKR1, PCYOX1, DYSF, SPR, DGUOK-AS1, LOC102724497, KCMF1, ENSG00000290085, KDM3A,
TSGA10, AC079447.1, C2orf15, CHST10, PDCL3, TBC1D8, MALL, NPHP1, CCDC93, ENSG00000279227, POLR2D, SAP130, ENSG00000289534, SPOPL, ENSG00000228043, QTMAN, LYPD6B, ACVR1C, TANC1, COBLL1, B3GALT1, AC073050.1, ITGA6, OLA1, WIPF1,
AC079305.1, AGPS-DT, RBM45, ENSG00000234595, FAM171B, PLCL1, ORC2, ENSG00000183308, ZDBF2, KLF7, MIR7845, XRCC5, ARPC2, DNPEP-AS1, COPS7B, ATG16L1, DGKD, IFT54, GPC1, ATG4B, THAP4, D2HGDH, RAD21L1, NSFL1C, ENSG00000226644,
ENSG00000286022, AL121899.4, PCED1A, VPS16, AL109976.1, ADISSP, ENSG00000274949, GPCPD1, TRMT6, MCM8, ENSG00000286235, TASP1, ENSG00000280229, NAPB, ABHD12, GINS1, HM13-AS1, PDRG1, NECAB3, AL121906.1, SPAG4, ZHX3, TOX2, JPH2, ZNF334,
AL035106.1, PTPN1, ATP5F1E, ENSG00000289837, ADRM1, RPS21, RPS21-DT, AL357033.3, FLJ16779, EEF1A2, ARFRP1, ZGPAT, TCEA2, MYT1, PCMTD2, ABCC13, CXADR, ENSG00000156273, SYNJ1, PAXBP1-AS1, ENSG00000237945, ATP5PO, SETD4, ENSG00000236677, HLCS,
HMGN1, B3GALT5, ENSG00000184012, LINC00112, LINC00479, SLC37A1, PKNOX1, CSTB, TRAPPC10, ITGB2, SLC19A1, LOC101928796, TMEM191B, UFD1, CDC45, TXNRD2, COMT, DGCR8, TRMT2A, RANBP1, ZDHHC8, LOC107985532, MIR301B, SUSD2, ADORA2A,
GRK3, GRK3-AS1, PITPNB, TTC28-AS1, ENSG00000277460, HSCB, CHEK2, ZMAT5, UQCR10, MTFP1, SLC35E4, MORC2, TUG1, LARGE1, KCTD17, TRIOBP, SLC16A8, CSNK1E, ENSG00000291015, MIR1281, CENPM, TCF20, ENSG00000182057, PACSIN2, PHF21B,
SIRAL2, MAPK12, MAPK11, EDEM1, AC026202.3, SSUH2, THUMPD3-AS1, TTLL3, CRELD1, PRRT3, AC022007.1, IQSEC1, HDAC11, HDAC11-AS1, TBC1D5, LOC105376975, SGO1, ENSG00000231304, THRB, ENSG00000228791, RBMS3, GADL1, TRANK1, LRRFIP2, ENSG00000290046,
ACVR2B, EIF1B, ENTPD3-AS1, SEC22C, ENSG00000289558, ABHD5, SMARCC1, SLC25A20, WDR6, TEX264, LOC124906237, BAP1, PHF7, TASOR, LRIG1, PPP4R2, ROBO1, GBE1, ZNF654, LOC128031834, TOMM70, TFG, LINC01990, C3orf52, SLC35A5,
GPR156, ADCY5, HACD2, ENSG00000239523, PLXNA1, RAB43, MARK2P19, CDV3, MSL2, PIK3CB, LRRC78P, TRPC1, AC072028.1, DIPK2A, GYG1, PFN2, KPNA4, KRT8P12, CCDC39-AS1, CCDC39, MIR1224, CCDC50, FGF12-AS2, ENSG00000225742, AC117469.1,
LOC124909475, RN7SL434P, MELTF-AS1, MELTF, DLG1, DLG1-AS1, ZNF141, ENSG00000251535, AC079140.6, ZNF721, ABCA11P, CTBP1, AC147067.1, FAM53A, NSD2, TNIP2, ENSG00000249673, WFS1, MRFAP1L1, SH3TC1, FBXL5, FGFBP2, PROM1, PI4K2B, RBPJ,
UGDH, UGDH-AS1, SLC30A9, SHISA3, CEP135, CRACD, PAICS, PPAT, RUFY3, AC009570.1, MOB1B, MOB1B-AS1, DCK, SDAD1, ABCG2, BMPR1B, NFKB1, AF213884.3, NPNT, BBS7, BBS7-DT, MGST2, ENSG00000196951, CLGN, RNF150,
USP38, USP38-DT, MND1, CPE, ENSG00000229204, GALNT7, GALNT7-DT, SAP30, WWC2, WWC2-AS2, ACSL1, LRP2BP, ANKRD37, FAM149A, SLC12A7, CFAP90, ROPN1L, ENSG00000250600, OTULINL, RETREG1, MYO10, BASP1, BASP1-AS1, NIPBL-DT, TMEM267,
AC114956.3, MCIDAS, GPBP1, PDE4D-AS1, PIK3R1, TNPO1, ENSG00000249085, ANKRA2, UTP15, HEXB, ANKDD1B, LHFPL2, HOMER1, CMYA5, ENSG00000272523, ENSG00000289260, PJA2, TICAM2, ENSG00000249249, DMXL1, ENSG00000249494, PRRC1, HINT1, CDC42SE2, RAPGEF6,
P4HA2, PPP2CA, MIR3661, ENSG00000270177, ENSG00000272772, CDKL3, ENSG00000273345, MACROH2A1, AC026691.1, ETF1, ENSG00000289155, PROB1, CXXC5-AS1, ANKHD1-EIF4EBP3, DIAPH1, ENSG00000228737, RNF14, SPRY4, PRELID2, AFAP1L1, CCDC69, GLRA1, ENSG00000253653, RNF145, CLTB,
MAPK9, EXOC2, ENSG00000271727, LINC01011, TFAP2A-AS2, SMIM13, HIVEP1, PHACTR1, RBM24, ENSG00000287559, ENSG00000288812, FAM8A1, ENSG00000286885, TDP2, ACOT13, H4C4, AL645939.5, FLOT1, ENSG00000272273, GTF2H4, ENSG00000288473, HCG27, AL662844.4, MICA, ENSG00000288587,
MICB, LINC03219, ENSG00000289559, TAPBP, PHF1, LINC00336, FANCE, PIM1, ZFAND3, ZFAND3-DT, MOCS1, TUBBP9, RNA5SP207, BICRAL, TJAP1, CLIC5, CILK1, LRRC1, LRRC1-DT, BEND6, KHDC1, IBTK, ZNF292, AKIRIN2, ANKRD6,
UFL1, ENSG00000233797, GPR63, KLHL32, POPDC3, ATG5, CRYBG1, AL356859.1, FYN, FYN-DT, KPNA5, CEP85L, MED23, ENPP3, STX7, MAP7, MAP7-AS1, CCDC28A, CCDC28A-AS1, CITED2, HIVEP2, RAET1K, PPP1R14C, ZDHHC14, DYNLT1,
RSPH3, TAGAP-AS1, PRR18, CEP43, Z94721.1, ENSG00000272980, Z94721.3, MAFK, ENSG00000290835, GLCCI1, TSPAN13, ITGB8-AS1, ENSG00000290069, SP4, HOXA10, ENSG00000234336, CREB5, ENSG00000237004, KBTBD2, ANLN, BLVRA, PPIA, TNS3, COBL, CT66,
BCL7B, LIMK1, GSAP, ENSG00000273341, ENSG00000281008, SEMA3C, ADAM22, PPP1R9A, TRAPPC14, GNB2, SRRT, SERPINE1, AP1S1, NAT16, BCAP29, AC004839.2, CBLL1, CBLL1-AS1, WNT16, IQUB, GRM8, ARF5, ENSG00000242588, ENSG00000273270, TSPAN33,
MKLN1, PARP12, AGK, AGK-DT, ZNF786, ZNF398, ZNF425, ZNF777, ABCB8, WDR86, PRKAG2, GALNT11, XRCC2, LMBR1, MNX1, ENSG00000243479, FBXO25, TDRP, CLDN23, TNKS, GATA4, NEIL2, FDFT1, ZDHHC2, LZTS1,
HRURF, PDLIM2, LOC105379321, TNFRSF10C, KCTD9, DPYSL2, ZNF395, DUSP4, RNF122, BRF2, NSD3, AC087623.2, ADAM9, GINS4, RB1CC1, ENSG00000288818, RGS20, LYN, SDCBP, ASPH, MIR4470, NKAIN3, ENSG00000285971, PDE7A, ENSG00000272192,
MYBL1, ENSG00000245910, TRAM1, LACTB2-AS1, TERF1, STAU2, HNF4G, HEY1, LINC01607, RMDN1, CIBAR1, PDP1, MIR378D2HG, ESRP1, DPY19L4, CFAP418, CFAP418-AS1, POLR2K, PABPC1, ENSG00000253395, EBAG9, EBAG9UORF, SYBU, AC055788.1, HAS2,
RNF139, RNF139-DT, NDUFB9, TATDN1, ZFAT, PTK2, SLC45A4-AS1, TSNARE1, TOP1MT, GFUS, DGAT1, SLC33A2, ZNF16, CD274, UHRF2, PSIP1, PLIN2, DMRTA1, CAAP1, PIGO, PIGO-AS1, ATP8B5P, TPM2, CREB3, TLN1,
MIR6853, FAM221B, ENSG00000285645, RNF38, MELK, DCAF10, PSAT1, TLE4, TUT7, LOC124902204, SECISBP2, ROR2, ENSG00000290644, ENSG00000288271, TDRD7, AL512590.3, ANP32B, NR4A3, SLC44A1, RAD23B, RGS3, LHX6, RC3H2, ZBTB26, MIR181A2HG,
NAIF1, SLC25A25, TRUB2, COQ4, SLC27A4, CERCAM, SET, ZER1, LINC01503, DNLZ, EGFL7, RABL6, CACNA1B, ARSD, STS, TBL1X, SHROOM2, RBBP7, SH3KBP1, POLA1, SRPX, MID1IP1, AF241728.2, ENSG00000288856, KDM6A,
FTSJ1, DLG3, DLG3-AS1, SNX12, MED12, DIAPH2, SYTL4, ZCCHC18, SEPTIN6, ENSG00000279601, FIRRE, RAP2C, RAP2C-AS1, ENSG00000063587, SLC6A8, ABCD1, BCAP31, TAFAZZIN, PLXNA3, PLEKHN1, LINC01342, SDF4, B3GALT6, ATAD3B, ATAD3A,
AL590822.1, CEP104, DFFB, AL031848.1, KLHL21, RERE, ENO1, ENO1-AS1, LINC02606, LZIC, NMNAT1, AL357140.2, CENPS, CENPS-CORT, AL139424.1, UBIAD1, PDPN, TMEM51, TMEM51-AS1, HSPB7, CROCCP3, CROCCP2, MFAP2, ENSG00000288636, ATP13A2,
RCC2, ENSG00000290096, ALDH4A1, ENSG00000158747, OTUD3, KIF17, ECE1, E2F2, IFNLR1, RUNX3, RHCE, SLC30A2, C1orf232, LIN28A, FGR, NKAIN1, TSSK3, FAM229A, BSDC1, ENSG00000279179, DLGAP3, TEKT2, LOC100128093, ADPRS, OSCP1,
YRDC, C1orf122, HEYL, CAP1, ERMAP, SVBP, SLC2A1, KDM4A, ENSG00000284989, B4GALT2, DYNLT4, ENSG00000290041, MAST2, PIK3R3, FAAH, TRABD2B, NRDC, ZYG11B, PGM1, CACHD1, LEPR, LEPROT, PDE4B, CRYZ, TYW3,
ENSG00000233008, TTLL7, SSX2IP, HS2ST1, GTF2B, LINC02788, GFI1, EVI5, FNBP1L, SLC44A3-AS1, CDC14A, VAV3, WDR47, INKA2-AS1, RHOC, ATP1A1-AS1, IGSF3, TENT5C, TENT5C-DT, RNVU1-7, SETDB1, CDC42SE1, S100A10, S100A2, CHTOP,
ENSG00000271853, AL162258.2, GATAD2B, DENND4B, ATP8B2, THBS3-AS1, MIR92B, ARHGEF2, MEX3A, MEF2D, CADM3, AL121987.1, VANGL2, USP21, AL590714.1, MIR5187, ALDH9A1, ENSG00000215838, ATP1B1, GORAB-AS1, GORAB, C1orf220, FAM20B, STX6, LAMC1,
RGL1, RO60, UCHL5, CDC73, KCNT2, DENND1B, INAVA, IGFN1, CSRP1, CSRP1-AS1, PPP1R12B, DSTYK, ENSG00000286619, TRAF5, ENSG00000282718, SMYD2, GPATCH2, SPATA17, DISP1, TP53BP2, ENSG00000288999, DEGS1, AL591895.1, TMEM63A, LEFTY1,
ITPKB, ARF1, RHOU, CCSAP, ABCB10, SIPA1L2, LINC01132, B3GALNT2, LYST, NID1, ERO1B, LGALS8, LGALS8-AS1, AL359764.2, ZNF672, ZMYND11, IDI1, LOC124902532, NET1, ANKRD16, FBH1, SEC61A2, CDNF, HSPA14, MSANTD7,
RPP38, RPP38-DT, VIM, ST8SIA6, SKIDA1, AL358780.1, AL158211.3, PRTFDC1, AL512598.1, ENSG00000285859, PDSS1, SELENOOLP, ENSG00000279212, ARHGAP12, KIF5B, ZNF37BP, ZFAND4, WASHC2C, ENSG00000290460, NCOA4, JMJD1C-AS1, TET1, STOX1, ADAMTS14, PCBD1,
ENSG00000230526, MICU1, MCU, PPP3CB, PPP3CB-AS1, MYOZ1, ENSG00000235924, MINPP1, ENSG00000286445, SLC16A12, HTR7, ANKRD1, IDE, ENTPD1, LCOR, PI4K2A, ZFYVE27, LOXL4, ERLIN1, PAX2, BTRC, SLC68A1, TAF5, CFAP43, PDCD4,
CASP7, FHIP2A, CACUL1, EIF3A, ENSG00000289126, TIAL1, ENSG00000282413, FGFR2, NSMCE4A, CHST15, AL157888.1, FANK1, LRRC27, VENTX, CYP2E1, PGGHG, IFITM3, RNH1, AP2A2, TUB, STK33, TMEM9B, ENSG00000254860, IPO7, RASSF10,
ENSG00000254791, RRAS2, PSMA1, E2F8, DBX1, PAX6, LARGE2, CHRM4, ZNF408, ARHGAP1, SLC39A13, SLC39A13-AS1, SELENOH, ENSG00000254732, SAXO4, FADS1, AP001363.2, MTA2, GANAB, PLCB3, MIR7155, EHD1, MRPL49, FAU, CAPN1,
LOC105369344, MALAT1, KAT5, EFEMP2, DRAP1, SPTBN2, PC, SYT12, AP001885.3, KMT5B, LRP5, TESMIN, CTTN, ENSG00000246889, CLPB, KCNE3, TSKU, MYO7A, CLNS1A, GAB2, TENM4, SYTL2, PANX1, MTMR2, FDX1,
LAYN, SIK2, AP003174.1, CEP164, AP000892.1, DDX6, AP004609.3, USP2, TLCD5, SORL1-AS1, LOC124900305, SCN3B, NRGN, DCPS, TIRAP-AS1, ENSG00000279711, NCAPD3, KDM5A, CCDC77, FBXL14, LINC02443, PEX5, AC018653.1, SLC2A14, M6PR,
DERA, ETNK1, ETNK1-DT, FAR2, CAPRIN2, AC010198.1, DENND5B, DNM1L, CPNE8, ENSG00000257718, NELL2, PLEKHA8P1, ANO6, SLC38A2, AC008083.3, HDAC7, KMT2D, RHEBL1, ENSG00000258017, MCRS1, AC025154.1, CSRNP2, SMAGP, MIR615, AC023794.5,
ORMDL2, SARNP, LRP1, SRGAP1, DYRK2, RAP1B, ENSG00000289173, PAWR, ENSG00000258048, ATP2B1, ATP2B1-AS1, UBE2N, MIR5700, METAP2, NT5DC3, ENSG00000257327, UQCC6, NOPCHAP1, ENSG00000258072, C12orf76, GPN3, FAM216A, HVCN1, BRAP, ACAD10,
RBM19, SPRING1, RNFT2, ENSG00000290033, HRK, FBXW8, PRKAB1-AS1, CABP1, MLEC, ENSG00000256742, LRRC43, ARL6IP4, SNRNP35, AC145423.2, ENSG00000280354, ZNF84, ZNF84-DT, ZMYM2, CRYL1, SPATA13, AL391560.2, CPAP, SHISA2, GSX1, POMP,
ENSG00000289569, KATNAL1, AL138708.1, ENSG00000237637, N4BP2L1, SMAD9, DGKH, ENSG00000226519, RUBCNL, RCBTB1, ENSG00000289894, ALG11, NEK5, LOC101929657, ENSG00000250299, ENSG00000273784, TDRD3, TBC1D4, SLITRK5, GPR180, ABCC4, ZIC5, GGACT, TPP2, ADPRHL1,
TOX4, RAB2B, OXA1L, OXA1L-DT, LRP10, AJUBA, ENSG00000258457, SLC7A8, PCK2, IPO4, AL136295.17, KHNYN, SPTSSA, SNX6, CFL2, SLC25A21, SLC25A21-AS1, MIA2, MIA2-AS1, FBXO33, LOC105370460, TXNDC16, GPR137C, LOC124903317, AP5M1,
EXOC5, ARMH4, ARID4A, PSMA3-AS1, DACT1, SIX4, AKAP5, PPP1R36, AL121820.2, ENSG00000289626, PCNX1, AC004825.2, ZFYVE1, COQ6, FAM161B, LTBP2, EIF2B2, NEK9, AL049780.2, ENSG00000289340, JDP2, ENSG00000259319, AC007686.3, AC007375.3, ENSG00000201384,
ADCK1, SPATA7, RPS6KA5, LOC124903372, AK7, EML1, ENSG00000258982, WARS1, WDR25, WDR20, TRAF3, ENSG00000259374, XRCC3, AL583722.2, TEDC1, FMN1, SLC12A6, MIR4310, CCNDBP1, AC068724.1, LOC124903478, TUBGCP4, ZSCAN29, AFG2B, ENSG00000259354,
ENSG00000179362, BLOC1S6, ENSG00000260170, USP8, GLDN, MAPK6, MAPK6-DT, AC090970.2, PRTG, ZNF280D, LINC03065, BNIP2, ENSG00000259498, SNX1, CLPX, DIS3L, DIS3L-AS1, SMAD6, CLN6, TLE3, STRA6, CYP11A1, ENSG00000261821, ARID3B, CYP1A1,
SCAMP2, PRMT2IP, PEAK1, AP3B2, ENSG00000291159, ENSG00000254779, LOC105370947, ZNF592, MIR9-3, KIF7, ENSG00000259441, ARPIN, ARPIN-AP3S2, FES, MAN2A2, RCCD1, NR2F2-AS1, ENSG00000259275, AC022523.1, LYSMD4, POLR3K, SNRNP25, PGAP6, RPL23AP5, CAPN15,
ENSG00000277142, WDR90, ANTKMT, CHTF18, UBE2I, BAIAP3, CLCN7, CRAMP1, MEIOB, PGP, CEMP1, MIR3178, MMP25, OR1F1, ENSG00000263212, IFT38, HMOX2, NMRAL1, NUDT16L1, DNAAF8, ANKS3, RBFOX1, USP7, TXNDC11, MIR365A,
PDXDC1, NTAN1, TNRC6A, ARHGAP17, KATNIP, GTF3C1, ATP2A1, ATP2A1-AS1, ENSG00000238045, SRCAP, SRCAP-AS1, PHKG2, SETD1A, AC135048.3, HSD3B7, LOC100421259, MYLK3, PHKB, ITFG1, N4BP1, ENSG00000289119, TENT4B, SALL1, LOC105371256, CHD9,
RBL2, PLLP, CX3CL1, PHAF1, MATCAP1, ELMO3, ATP6V0D1, ATP6V0D1-DT, TSNAXIP1, RANBP10, NUTF2, PLA2G15, ZFP90, CDH3, ENSG00000279412, ZFP1, DYNLRB2, ENSG00000259867, C16orf46, ENSG00000245059, CMIP, HSBP1, CDH13-AS2, ENSG00000288849, MBTPS1,
ENSG00000260018, KLHL36, RNF166, CTU2, PIEZO1, SLC22A31, ZNF778, ENSG00000197912, ENSG00000198211, DRC4, TLCD3A, MIR22HG, HIC1, PFN1, CAMTA2, ENSG00000262678, ZNF232-AS1, AC004706.1, MIR4520-1, MIR4520-2, SLC13A5, ACADVL, ENSG00000262302, TNK1, NLGN2,
ZBTB4, FXR2, SAT2, KDM6B, ENSG00000288929, NDEL1, DNAH9, ZNF18, ENSG00000289910, TEKT3, RAI1, SPECC1-DT, BLTP2, PROCA1, ERAL1, ANKRD13B, SSH2, AC023389.1, RNF135, AC138207.4, NF1, MIR4733HG, MIR4733, MIR193A, COPRS,
RFFL, SLFN12, ENSG00000267312, ACACA, CISD3, PNMT, ERBB2, RAB5C, ENSG00000267261, STAT3, MLX, TUBG2, VAT1, BRCA1, PYY, G6PC3, AC003102.1, ENSG00000288877, HEXIM2, ENSG00000224505, SPATA32, ENSG00000267446, MAPT, ENSG00000291209, EFCAB13,
ENSG00000263293, NFE2L1, HOXB9, ENSG00000251461, ZNF652, ZNF652-AS1, AC027801.3, LRRC59, ANKRD40, NME2, TRIM25, AC015912.3, USP32, CHCT1, APPBP2, ENSG00000259349, TBX2, ENSG00000267280, DCAF7, ENSG00000288894, MIR635, PRKAR1A, USH1G, OTOP2, KCTD2,
GRB2, MIR3678, TMEM94, CASKIN2, TRIM47, RNF157-AS1, UBE2O, BIRC5, ENSG00000279886, CYTH1, C1QTNF1, CBX2, TBC1D16, CCDC40, BAIAP2-DT, SLC38A10, RENO1, ENSG00000289182, FSCN2, PDE6G, LINC01970, RAB12, MTCL1, TWSG1, TWSG1-DT,
RAB31, TUBB6, LDLRAD4, AC015878.2, ESCO1, CABYR, B4GALT6, ENSG00000228835, COSMOC, FHOD3, SETBP1, ENSG00000287673, SMAD7, DYM, MBD1, CXXC1, AC090340.1, LMAN1, RNF152, HSBP1L1, CDC34, PALM, PLPPR3, AC004528.1, IZUMO4,
TMPRSS9, LINC01775, ZNF554, ZNF57, TLE2, NFIC, TEKTIP1, HMG20B, ENSG00000289543, ALKBH7, CRB3, CAMSAP3, STXBP2, AC008763.1, MARCHF2, TYK2, KANK2, CCDC159, SWSAP1, AC024575.1, ZNF44, DHPS, ENSG00000285589, FBXW9, TNPO2,
TRIR, CALR, YJU2B, MIR27A, MIR23A, MIR24-2, ENSG00000141858, PKN1, HACL2, MIR1470, ANKLE1, SLC27A1, IFI30, CRLF1, LPAR2, ZNF101, ZNF14, ZNF708, ZNF738, ZNF730, AC074135.1, ZNF724, ZNF681, ZNF254, AC092279.1,
PLEKHF1, AC008798.2, CHST8, RBM42, CLIP3, ZNF573, ECH1, AC011445.2, SAMD4B, EID2B, AC011500.3, ENSG00000269519, FBL, EGLN2, AXL, POU2F2, ENSG00000254887, MIR4323, GSK3A, ENSG00000279539, CIC, IRGQ, NECTIN2, TOMM40, ENSG00000267282,
APOC1, APOC1P1, RELB, ENSG00000267348, NOVA2, NAPA, BICRA, BICRA-AS2, DBP, IZUMO1, FTL, PIH1D1, ZNF473-AS1, C19orf48P, ZNF432, AC011468.5, CACNG6, TMC4, TSEN34, PPP6R1, ZNF628, ENSG00000269859, ZSCAN1, SH3YL1, ADAM17,
ENSG00000271855, HPCAL1, LINC01954, KCNF1, ROCK2, MIR548S, VSNL1, PUM2, APOB, DTNB, EHD3, SLC30A6-DT, YIPF4, SRSF7, GEMIN6, ZFP36L2, SOCS5, ENSG00000222005, TTC7A, MCFD2, XPO1, MDH1, WDPCP, ENSG00000289943, SERTAD2,
ENSG00000289615, SMYD5, MTHFD2, DCTN1, WBP1, CTNNA2, TMEM150A, ST3GAL5, ZNF892, ENSG00000289370, TMEM127, CIAO1, NEURL3, CNNM3, ENSG00000289135, FAM178B, COX5B, LONRF2, TBC1D8-AS1, SLC9A2, TGFBRAP1, CKAP2L, MIR1302-3, ENSG00000287165, WASH2P,
CFAP221, EPB41L5, BIN1, SFT2D3, AC074099.1, NR4A2, LY75, LY75-CD302, ENSG00000225813, DPP4, ENSG00000230918, ENSG00000213160, ENSG00000230104, CHRNA1, EVX2, AGPS, OSBPL6, ASNSD1, ASDURF, ENSG00000286165, GLS, MYO1B, MYO1B-AS1, BZW1, BZW1-AS1,
IMPDH1P10, ALS2, FZD7, AC069148.1, IDH1, PTH2R, TNS1-AS1, CATIP, CATIP-AS2, CRYBA2, SPEG, CHPF, TMEM198, CUL3, COL4A4, COL4A3, ITM2C, B3GNT7, PTMA, EFHD1, USP40, COPS8, COPS8-DT, RAMP1, ING5,
ZCCHC3, NRSN2, CSNK2A1, ENSG00000274269, PTPRA, LZTS3, ENSG00000289183, MAVS, SMOX, JAG1, SEL1L2, MACROD2, PET117, NAA20, FOXA2, NXT1, GZF1, ACSS1, ENTPD6, TTLL9, XKR7, ASXL1, NOL4L, MAP1LC3A, PIGU,
TRPC4AP, OSER1, OSER1-DT, SYS1, SYS1-DBNDD2, PCIF1, SLC35H1, LOC124904917, ELMO2, SLC13A3, SNAI1, CEBPB-AS1, ADNP, ADNP-AS1, ATP9A, AURKA, CSTF1, SPO11, RBM38, CTSZ, RTEL1, UCKL1, TIAM1-AS1, AP000282.1, BRWD1,
B3GALT5-AS1, C2CD2, ZBTB21, ZNF295-AS1, ENSG00000227438, PCNT, DIP2A, ENSG00000289421, HDHD5, HDHD5-AS1, AC004471.1, ENSG00000260924, ENSG00000289481, YDJC, ZNF280B, GNAZ, ZNF70, CHCHD10, SMARCB1, GGT1, AP1B1, ENSG00000290778, SF3A1, CCDC157, SELENOM,
DRG1, TIMP3, CARD10, CDC42EP1, GGA1, ANKRD54, EIF3L, MAFF, SUN2, AL031590.1, ATF4, SACK1F, SGSM3, ST13, XPNPEP3, EP300, PHF5A, Z82214.1, SCUBE1-AS1, PRR5, PRR5-ARHGAP8, AL008718.2, UPK3A, ENSG00000235159, ENSG00000289044,
CDPF1, ENSG00000289858, ZBED4, ALG12, CRELD2, MOV10L1, LMF2, ARSA, ENSG00000289244, ENSG00000288831, AC026202.2, OGG1, CAMK1, JAGN1, ATP2B2, ATG7, RAF1, ENSG00000290072, NUP210, FBLN2, EAF1, METTL6, ANKRD28, PLCL2, EFHB,
RAB5A, UBE2E1, TOP2B, MIR4442, CMC1, STT3B, GLB1, TMPPE, DLEC1, CTNNB1, LOC124906232, PTH1R, NBEAL2, SLC26A6, ARIH2, ARIH2OS, KLHDC8B, AMT, GMPPB, IP6K1, INKA1, CAMKV, RBM5, SLC38A3, GRM2,
NISCH, DCP1A, CHDH, IL17RB, ARHGEF3, ARF4, DNASE1L3, PTPRG, SUCLG2, SUCLG2-DT, EOGT, ENSG00000244513, LINC00960, CRYBG3, ENSG00000282527, NECTIN3, ENSG00000242242, GRAMD1C, PARP9, DTX3L, CCDC14, FAM86JP, LINC02614, AC092903.2, LOC105374088,
LINC02014, NUDT16L2P, ENSG00000214301, NCK1, NCK1-DT, PLSCR4, ENSG00000243620, WWTR1-AS1, WWTR1, RNF13, MBNL1, MBNL1-AS1, SKIL, CLDN11, ENSG00000285218, ACTL6A, SNHG33, ALG3, EEF1AKMT4, EEF1AKMT4-ECE2, MAGEF1, LOC107986163, FETUB, FGF12, FBXO45,
WDR53, ENSG00000232065, NCBP2, NCBP2AS2, LRCH3, PCGF3, MAEA, UVSSA, SLBP, TACC3, TMEM129, SH3BP2, SLC75A1, NOP14, GRK4, DOK7, CRMP1, KIAA0232, TBC1D14, WDR1, ENSG00000289865, NCAPG, DCAF16, STIM2, STIM2-AS1,
ENSG00000288940, ARAP2, ARAP2-AS1, RELL1, TBC1D1, RBM47, LINC00682, COMMD8, LOC107986277, OCIAD1, SGCB, AC104066.4, LNX1-AS2, CLOCK, ENSG00000272969, BTC, SEPTIN11, ANXA3, RASGEF1B, ENSG00000284516, PTPN13, HERC6, ENSG00000249599, DNAJB14, MANBA,
MCUB, PLA2G12A, ELOVL6, PDE5A, TRPC3-AS1, PLK4, JADE1, RAB33B, RAB33B-AS1, GAB1, TMEM154, ENSG00000288637, CDKN2AIP, CENPU, FRG1, FRG1-DT, SLC9A3-OT1, IRX4, LOC124901165, ENSG00000186493, CCT5, ATPSCKMT, CMBL, DAP, DAP-DT,
AC022113.1, AC026785.3, MTMR12, ZFR, ADAMTS12, RAD1, BRIX1, CPLANE1, CPLANE1-AS1, RPL37, ENSG00000289152, RAB3C, MARVELD2, ARHGEF28, HMGCR, AC008897.2, POC5, IQGAP2, AC108482.2, ARSB, TENT2, ENSG00000225165, SLCO4C1, NREP, REEP5,
PRDM6, PRDM6-AS1, EPIST, SMIM32, HNRNPA0, ENSG00000120709, PURA, RELL2, PPP2R2B, SH3TC2, MIR584, SH3TC2-DT, MYOZ3, ENSG00000250309, SAP30L, SAP30L-AS1, CNOT8, SOX30, ENSG00000254192, LOC105377727, ATP6V0E1, LINC01484, CDHR2, GPRIN1, ENSG00000246334,
FAM193B, ENSG00000272459, CLK4, ZNF354A, LINC01962, LINC02521, LINC01600, SERPINB6, BPHL, BLOC1S5, BLOC1S5-TXNDC5, SLC35B3, ENSG00000285219, MCUR1, JARID2, DTNBP1, LNC-LBCS, CARMIL1, BTN1A1, HCG11, ZNF322, ZSCAN26, ENSG00000276302, TRIM27, AL645939.4,
POLR1H, POLR1HASP, ENSG00000278773, TRIM26, TRIM39, HCG18, ENSG00000270604, GNL1, DDR1, DDX39B, DDX39B-AS1, APOM, BAG6, NEU1, LEMD2, HMGA1, MTCH1, DAAM2, OARD1, NFYA, CNPY3, ENSG00000287825, MRPL2, KLC4, SCIRT,
ENPP4, AL035701.1, BAG2, ENSG00000226803, OGFRL1, SLC17A5, DOP1A, ENSG00000213204, CFAP206, PNRC1, MANEA, MANEA-DT, FBXL4, FAXC, HACE1, ENSG00000271099, VGLL2, ENSG00000287253, RNF217, TRMT11, TNFAIP3, PHACTR2, PLAGL1, ADGB, ADGB-DT,
PCMT1, FBXO5, MTRF1L, TIAM2, TMEM242, ENSG00000271040, EZR, AL627422.2, Z97205.1, LINC01558, WDR27, C6orf120, ENSG00000285733, GET4, GPR146, GNA12, SDK1, WIPI2, TNRC18, FBXL18, ACTB, DAGLB, CRPPA, HDAC9, ITGB8
